TG(20:2n6/18:0/18:3(9Z,12Z,15Z))
Homo sapiens, Harmonizome dataset HMDB Metabolites of Enzymes

Link: http://www.hmdb.ca/metabolites/HMDB53309
Set type: metabolite
Association: protein-metabolite associations by manual literature curation
Measurement: association by literature curation

Genes (34):
APOA1, APOA4, APOA5, APOB, APOC3, APOE, CD36, CEL, CES1, CETP, CPT1A, CPT1B, CPT2, DGAT1, DGAT2, LIPA, LIPC, LIPE, LIPF, LIPG, LPL, MGLL, MOGAT1, MOGAT2, MOGAT3,
MTTP, P4HB, PLB1, PNLIP, PNLIPRP1, PNLIPRP2, PNPLA3, PNPLA4, SLC27A1
